microRNA set: dopamine uptake involved in synaptic transmission (GO:0051583)
Species: Rattus norvegicus
Database: miEAA, GO Annotations indirect mature

microRNAs (1):
- rno-miR-181a-5p
